cardiac conduction system development
Mus musculus, Gene Ontology annotations

The process whose specific outcome is the progression of the cardiac conduction system over time, from its formation to the mature structure. The cardiac conduction system consists of specialized cardiomyocytes that regulate the frequency of heart beat.

Identifier: GO:0003161
Synonyms: cardiac impulse conducting system development; heart conduction system development
Parent terms: is a cardiac muscle tissue development
Child terms with annotated genes: atrioventricular node development (6); sinoatrial node development (9); His-Purkinje system development (6)
Aspect: biological process
Evidence codes: IDA direct assay; IGI genetic interaction; IMP mutant phenotype; ISO sequence orthology

Genes annotated directly (6):
- Bmpr1a (bone morphogenetic protein receptor, type 1A): involved in, IMP PMID:16037571
- Cdc42 (cell division cycle 42): acts upstream of or within, IGI with Nkx2-5 PMID:21690310
- Gja5 (gap junction protein, alpha 5): acts upstream of or within, IMP PMID:18599871; IMP PMID:22203979
- Mir1a-2 (microRNA 1a-2): acts upstream of or within, IMP PMID:17397913
- Nkx2-5 (NK2 homeobox 5): acts upstream of or within, IGI with Cdc42 PMID:21690310; ISO | involved in, ISO
- Nrg1 (neuregulin 1): acts upstream of or within, IDA PMID:12149465

Further genes annotated to more specific terms (15):
- Irx3 (Iroquois related homeobox 3)
- Kcnj8 (potassium inwardly-rectifying channel, subfamily J, member 8)
- Dsg2 (desmoglein 2)
- Maml1 (mastermind like transcriptional coactivator 1)
- Isl1 (ISL1 transcription factor, LIM/homeodomain)
- Notch1 (notch 1)
- Tbx3 (T-box 3)
- Popdc2 (popeye domain containing 2)
- Popdc1 (popeye domain cAMP effector 1)
- Tbx5 (T-box 5)
- Mesp1 (mesoderm posterior 1)
- Tbx18 (T-box18)
- Shox2 (SHOX homeobox 2)
- Id2 (inhibitor of DNA binding 2)
- Gata6 (GATA binding protein 6)
